MAP6D1 (Homo sapiens): relations recorded in curated interaction databases

MAP6D1 interacts with RIGI (BioGRID) [PMID 32513696].